SRP68
Homo sapiens, miEAA, NPInter mature

microRNAs (13):
hsa-miR-300 hsa-miR-133b hsa-miR-320b hsa-miR-495-3p hsa-miR-542-3p hsa-miR-431-5p hsa-miR-182-3p hsa-miR-5688 hsa-miR-96-5p hsa-miR-151a-3p hsa-miR-221-3p hsa-miR-1271-3p hsa-miR-381-3p
